Gene set: core promoter proximal region sequence-specific DNA binding (GO:0000987)
Species: Caenorhabditis elegans
Database: WormEnrichr library Coexpression Predicted GO Molecular Function 2018
Set type: genes predicted for the term from their co-expression with genes already linked to it

Genes (62):
- atf-6 (Transcription factor atf-6 homolog)
- unc-3 (Transcription factor unc-3)
- ldb-1 (LIM domain-binding protein 1;LIM interaction domain-containing protein)
- marc-4 (RING-CH-type domain-containing protein)
- peli-1 (Protein pellino)
- unc-115 (Actin-binding lim zn-finger protein limatin involved in axon guidance)
- hst-3.2 (Sulfotransferase domain-containing protein)
- lsy-2 (Zinc finger protein lsy-2)
- rhgf-2 (DH domain-containing protein)
- pha-4 (Defective pharyngeal development protein 4)
- ags-3 (Activator of G protein signaling;TPR_REGION domain-containing protein;Tetratricopeptide repeat protein 28)
- cfz-2 (Frizzled-2)
- ceh-22 (Homeobox domain-containing protein;Homeobox protein ceh-22)
- ceh-20 (Homeobox protein ceh-20)
- rga-2 (Rho GTPase-activating protein 20)
- dlg-1 (Disks large homolog 1)
- twf-2 (Twinfilin)
- egl-46 (Transcription factor egl-46)
- sor-1 (Sop-2-related protein 1)
- sfrp-1 (NTR domain-containing protein;Secreted frizzled-related protein 1;Secreted frizzled-related protein 5-like)
- F47G4.4 (WD_REPEATS_REGION domain-containing protein)
- magi-1 (Guanylate kinase;Membrane-associated guanylate kinase, WW and PDZ domain-containing protein 2;PDZ domain-containing protein)
- ttyh-1 (Protein tweety homolog 1)
- mps-2 (MiRP K channel accessory Subunit)
- hmg-1.2 (High mobility group protein 1.2)
- dsh-1 (DiSHevelled related)
- pag-3 (Zinc finger protein GFI1 homolog pag-3)
- daf-19 (RFX-like transcription factor daf-19)
- fox-1 (Sex determination protein fox-1)
- mig-10 (Abnormal cell migration protein 10)
- aat-3 (Large neutral amino acids transporter small subunit 1)
- atf-2 (Transcription factor atf-2)
- hbl-1 (C2H2-type domain-containing protein;Hunchback-like protein)
- syd-9 (Zinc finger protein syd-9)
- syd-2 (Liprin-alpha)
- mec-8 (RRM domain-containing protein)
- ceh-34 (Homeobox protein ceh-34)
- ttx-1 (Homeobox protein ttx-1)
- cbp-1 (Protein cbp-1)
- let-526 (ARID domain-containing protein)
- pros-1 (Homeobox protein prospero homolog 1)
- scpl-3 (CTD small phosphatase-like protein 3;FCP1 homology domain-containing protein)
- F14B4.1 (EGF-like domain-containing protein)
- ceh-30 (Homeobox protein ceh-30)
- nab-1 (Neurabin-1)
- rabr-1 (RAB family)
- rgs-1 (RGS domain-containing protein;Regulator of G-protein signaling rgs-1)
- eya-1 (Protein phosphatase eya-1)
- gldi-4 (ZZ-type domain-containing protein)
- dma-1 (LRRCT domain-containing protein)
- cst-1 (Serine/threonine-protein kinase cst-1 37kDa subunit)
- daf-3 (Smad protein daf-3)
- cam-1 (Tyrosine-protein kinase receptor cam-1)
- syg-2 (Nephrin;Synaptogenesis protein syg-2)
- unc-86 (Transcription factor unc-86)
- ceh-31 (Homeobox protein ceh-31)
- ebax-1 (SWIM-type domain-containing protein)
- mbk-2 (Dual specificity tyrosine-phosphorylation-regulated kinase mbk-2)
- ptp-3 (Tyrosine-protein phosphatase Lar-like;protein-tyrosine-phosphatase)
- grdn-1 (Girdin homolog)
- W05H12.2 (pseudo)
- efn-4 (Ephrin-4)
